vertebral anomalies and variable endocrine and T-cell dysfunction
Rattus norvegicus, Alliance of Genome Resources disease annotations

A syndrome that has material basis in heterozygous mutation in the TBX2 gene on chromosome 17q23 and is characterized by craniofacial dysmorphisms, cardiac anomalies, skeletal malformations, immune deficiency, endocrine abnormalities and developmental impairments.

Identifier: DOID:0070345
Synonyms: heterozygotes for TBX2 variants; VETD
Parent terms: is a autosomal dominant disease; is a syndrome; is a Multiple Abnormalities
Evidence codes: IEA electronic annotation

Associated genes (1):
- Tbx2 (T-box transcription factor 2): implicated via orthology, IEA based on TBX2 (Hsa)
